Organism: Homo sapiens
Source: CellMarker 2.0
Tissue: Undefined
Condition: normal

Marker genes (2):
- CD44 (CD44 molecule (IN blood group)): experiment (PMID 32614947)
- ITGB2 (integrin subunit beta 2): reported as CD18; experiment (PMID 32614947)

Cell type: Naive 1 progenitor cell, Undefined
Papers: Single-cell analyses and machine learning define hematopoietic progenitor and HSC-like cells derived from human PSCs. Blood 2020 (PMID 32614947)
